Drug targets in DrugBank (Homo sapiens), target genes, then the drug

GABRA1, GABRG3: EVT 201
GABRA1: Ethyl loflazepate
GABRA1: Ganaxolone
GABRA1: Indiplon
GABRA1: Ketazolam
GABRA1: Loprazolam
GABRA1: Lormetazepam
GABRA1: Medazepam
GABRA1: Methohexital
GABRA1: Methyprylon
GABRA1: Mexazolam
GABRA1: Nordazepam
GABRA1: Oxazepam acetate
GABRA1: Pinazepam
GABRA1, GABRG3: Remimazolam
GABRA1, GABRG3, LDHB, LDHA: Stiripentol
GABRA1: Zaleplon
GABRA1, GABRG3: Zuranolone
GABRA2, GABRA3: AZD-7325
GABRA2, GABRA6, GABRA5, GABRA4, CHRNA7, GRIK2, GRIA2, GABRA1, CHRNA4, GABRA3: Amobarbital
GABRA2, GABRA6, GABRA5, GABRA4, CHRNA7, GRIK2, GRIA2, GABRA1, CHRNA4, GABRA3: Aprobarbital
GABRA2, GABRA6, GABRA5, GABRA4, CHRNA7, GRIK2, GRIA2, GABRA1, CHRNA4, GABRA3: Barbital
GABRA2, GABRA6, GABRA5, GABRA4, CHRNA7, GRIK2, GRIA2, GABRA1, CHRNA4, GABRA3: Butalbital
GABRA2, GABRA6, GABRA5, GABRA4, CHRNA7, GRIK2, GRIA2, GABRA1, CHRNA4, GABRA3: Butobarbital
GABRA2, GABRA6, GABRA5, GABRA4, CHRNA7, GRIK2, GRIA2, GABRA1, CHRNA4, GABRA3: Dihydro-2-thioxo-5-((5-(2-(trifluoromethyl)phenyl)-2-furanyl)methyl)-4,6(1H,5H)-pyrimidinedione
GABRA2, GABRA5, TSPO, GABRA1, GABRA3: Eszopiclone
GABRA2, CHRNB4, CHRNA3, CACNA1D, CACNA1S, CHRNA10, CHRNA7, GLRA1, GABRA6, GABRA5, GABRA4, CHRNA9, GRIA1, CHRNB2, GABRA1, GABRA3, HTR3A, GLRA2, KCNJ6, KCNJ3, KCNJ9, CHRNB3, HTR3E, HTR3C, HTR3D, HTR3B, CACNA1C, CACNB1, CHRNA4, GABRG3, SLC29A1, GRIN3A, SLC29A2, CHRNA5, CHRNA2, CHRNA6, ADH7, CACNG2, GABRQ, KCNJ5, L1CAM, GRIA3, GRIA4, GRIA2, VCAM1, ACHE, GABRB3, CACNG1, GABRB2, GABRP, GABRB1, GABRG1, GABRE, GABRD: Ethanol
GABRA2, GABRA5, GABRG2, GABRA1, GABRA3, GABRB3, GABRB2, GABRP, GABRB1, GABRG1, GABRR1, GABRR3, GABRR2, TSPO, GABRE, GABRG3, GABRD: Fludiazepam
GABRA2, GABRA5, GABRG2, TSPO, GABRA1, GABRA3, GABRG3: Flumazenil
GABRA2, GABRA6, GABRA5, GABRA4, CHRNA7, GRIK2, GRIA2, GABRA1, CHRNA4, GABRA3: Heptabarbital
GABRA2, GABRA6, GABRA5, GABRA4, CHRNA7, GRIK2, GRIA2, GABRA1, CHRNA4, GABRA3: Hexobarbital
GABRA2, GABRA3: MRK-409
GABRA2, GABRA6, GABRA5, GABRA4, PDF, GABRA1, GABRA3, PRKCE: Meprobamate
GABRA2, GABRA6, GABRA5, GABRA4, CHRNA7, GRIK2, GRIA2, GABRA1, CHRNA4, GABRA3, GABRG3: Metharbital
GABRA2, GABRA6, GABRA5, GABRA4, CHRNA7, NR1I2, GRIK2, GRIA2, GABRA1, CHRNA4, GABRA3: Methylphenobarbital
GABRA2, GABRA3, GABRG3: Pagoclone
GABRA2, GABRA6, GABRA5, GABRA4, GRIN1, CHRNA7, NR1I2, GRIK2, GRIA2, GABRA1, CHRNA4, GABRA3: Pentobarbital
GABRA2, GABRA6, GABRA5, GABRA4, CHRNA7, GRIK2, GRIA2, GABRA1, CHRNA4, GABRA3: Primidone
GABRA2, GRIA2, SCN5A, GABRA1, KCNK1: Quinidine barbiturate
GABRA2, GABRA6, GABRA5, GABRA4, GRIN1, CHRNA7, GRIK2, GRIA2, GABRA1, CHRNA4, GABRA3: Secobarbital
